# RNA polymerase III transcription regulatory region sequence-specific DNA binding

Organism: Sus scrofa
Source: Gene Ontology annotations
Aspect: molecular function
Evidence codes: IEA electronic annotation

Binding to a DNA region that controls the transcription of a gene by RNA polymerase III. Binding may occur as a sequence specific interaction or as an interaction observed only once a factor has been recruited to the DNA by other factors.

Genes annotated directly (1):
- PRDX5 (peroxiredoxin 5): enables, IEA

Further genes annotated to more specific terms (7):
- BDP1 (B double prime 1, subunit of RNA polymerase III transcription initiation factor IIIB)
- BRF1 (BRF1 RNA polymerase III transcription initiation factor subunit)
- BRF2 (BRF2 RNA polymerase III transcription initiation factor subunit)
- GTF3C2 (general transcription factor IIIC subunit 2)
- MTOR (mechanistic target of rapamycin kinase)
- SNAPC3 (small nuclear RNA activating complex polypeptide 3)
- SNAPC4 (small nuclear RNA activating complex polypeptide 4)

Identifier: GO:0001016
Parent terms: is a transcription cis-regulatory region binding
Child terms with annotated genes: RNA polymerase III cis-regulatory region sequence-specific DNA binding (7)
